Gene list: H1FOO human tf ARCHS4 coexpression
Species: Homo sapiens
Database: Enrichr library ARCHS4 TFs Coexp
Set type: genes whose expression correlates most with the named gene across public RNA-seq samples
Resource: http://amp.pharm.mssm.edu/archs4

Genes (299):
ABCC6P1, ABTB2, AC010091.1, ACCSL, ACTL8, ACVR1B, ADAD1, ALG1L15P, ALOXE3, AMBRA1, ANKRD37, ARB2BP, ARMC2, ASS1P11, ASTL, AURKA, AURKC, B3GNT2, BAIAP2, BAZ1A, BCL2L10, BMP15, BMP6, BOD1, BRDT,
BRPF1, BTG4, C11orf40, C19orf67, C4orf50, CARMIL1, CCDC15, CCDC25, CCDC27, CCDC6, CCDC73, CCNB3, CCNE1, CCNP, CCZ1, CCZ1B, CDK7, CFAP58, CFAP96, CH507-42P11.2, CHAF1A, CHEK1, CLEC10A, CLK3P2, CLOCK,
CMTM4, CNBD1, CNNM2, CNOT11, CPEB1, CPSF4L, CRYBG1, CUL5, DCDC2, DCP1A, DDX43, DEPDC7, DLGAP5, DLST, DMRTB1, DNMT1, DOP1A, DPPA3, DPPA3P2, DPPA5, DRC11, EBLN1, EIF4E1B, EIF4ENIF1, EMX1,
ENTREP1, ESCO2, ESRP1, EZHIP, FAM13A, FAM220A, FAM222B, FAM228A, FBXW12, FKBP6, FOXR1, GAB1, GABRR3, GDF9, GEMIN5, GGACT, GIT2, GNA11, GNA14, GNAT2, GOLGA2P8, GPHA2, GPR37, GPR39, GRB7,
GTF2A1L, GYG1, H1-1, HABP2, HAP1, HENMT1, HHLA2, HIC2, HIPK4, HNRNPA1P8, HPF1, HSF2BP, IGSF10, IL17B, IPO8, IQUB, IWS1, JARID2, KCNK9, KCTD5, KDM1B, KHDC3L, KLF11, KMT2C, LAD1,
LDHAL6A, LIMA1, LRRC37A12P, LYAR, MAEL, MAJIN, MAP2K1, MEIKIN, MGAT5B, MICAL2, MIS18A, MIXL1, MKRN6P, MOS, MSRA, MTMR3, MYLIP, MYO1H, NAA11, NANOS1, NCAPD2P1, NLRP11, NLRP13, NLRP14, NLRP2,
NLRP4, NLRP5, NLRP8, NLRP9, NPC1, NPM2, NR3C2, OFD1, OOEP, OOSP1, OOSP2, OR8G5, OSBPL10, OTX2, PABPN1L, PADI6, PAIP1, PARL, PATL2, PAXIP1, PCBP1, PCNA, PCP4L1, PDCL3, PDE6C,
PDE8B, PHEX, PHF8, PIWIL3, PKD1L3, PLAGL2, PLEK2, PNLDC1, PPP1R13B, PPP1R3D, PPRC1, PRDM10, PRKAR2A, PROSER1, PRR15, PTTG1, RADIL, RASL11A, RBM46, RBMX2, REC114, RIIAD1, RIOK1, RNF111, RNF34,
RNF38, RP1-253B10.1, RP11-215A19.2, RP11-341D18.2, RP11-382M14.1, RP11-529J17.3, RP11-638I8.1, RP11-723O4.6, RP11-748H22.1, RP3-454G6.2, RP3-468K18.7, RPL19P11, RPL23AP87, SASS6, SAXO1, SBK3, SH2D4A, SH2D4B, SIN3A, SKOR1, SKP2, SLC38A8, SLC4A7, SLC5A11, SLC6A5,
SOCS7, SOHLH2, SOX13, SOX15, SOX30, SPATA2, SPDL1, SPDYC, STAG3, SUPT20HL2, SVOPL, SYCP2, SYTL3, TACC3, TAF3, TAFA4, TAX1BP1, TCL1A, TDRD1, TECTA, TENT4A, TET3, TFAP2D, TIAM1, TICRR,
TLE6, TMEM131L, TMEM252, TNFSF12-TNFSF13, TOPAZ1, TP53TG3C, TPRXL, TRIM60, TRIM77, TRPC7, TTLL4, TUBA1C, TUBA4B, TUBB7P, TUBB8, TUBB8B, TUBB8P10, TUBB8P11, TUBB8P6, TUBB8P7, TUBB8P8, TUBB8P9, TUBBP5, TULP3, UBE2Q2,
UCMA, UHRF1, UNC13C, UNKL, USP2, USP35, WEE2, ZAR1, ZAR1L, ZBTB49, ZC2HC1B, ZHX3, ZIM2, ZNF155, ZNF215, ZNF618, ZNF723, ZNF735, ZNF840P, ZP1, ZP2, ZP3, ZP4, ZSWIM3
